Disease: SLC39A13-related spondylodysplastic Ehlers-Danlos syndrome
Species: Homo sapiens
Database: Orphanet rare diseases and associated genes
Description: A form of spondylodysplastic Ehlers-Danlos syndrome (EDS) due to variants in the SLC39A13 gene and characterized by the presence of thin and finely wrinkled skin of the hands and feet, hypermobile distal joints, characteristic facial features (downslanting palpebral fissures, mild hypertelorism, prominent eyes with a paucity of periorbital fat, blueish sclerae, microdontia or oligodontia), muscular hypotonia, associated with significant short stature of childhood-onset, ocular findings (myopia and keratoconus) and, more rarely, vascular complications. Mild radiographic changes were observed, among which platyspondyly is a useful diagnostic feature.
Identifier: ORPHA:157965
Parent terms: is a Spondyloepiphyseal dysplasia and spondyloepimetaphyseal dysplasia; is a Spondylodysplastic Ehlers-Danlos syndrome; is a Rare disorder with pigmented sclera

Associated genes (1):
- SLC39A13 (solute carrier family 39 member 13): disease-causing germline mutation(s), PMID:18513683
